Organism: Homo sapiens
Source: Enrichr library Rummagene transcription factors
Set type: gene sets mined from supplementary tables of open-access papers
Resource: https://rummagene.com/

Genes (360):
ABCD1, ACOT13, ACSL1, ACVR2A, ADAP1, ADCY1, ADCY3, ADGRL2, ADIPOR1, ADIPOR2, AGGF1, AIP, AKAP17A, AKAP17BP, ANAPC1, ANAPC2, AP3S2, APBB2, APPL2, AQP9, ARAF, ARHGAP10, ARHGEF10, ARIH2, ASF1B,
ATG5, ATP6V0D1, ATP6V1D, ATP7A, BAG1, BANF1, BIN3, BLM, BOP1, BRD3, CABIN1, CALU, CAMSAP2, CAMTA1, CCDC90B, CCDC92, CCNE2, CCT2, CD164, CDC37L1, CDC42EP3, CDC7, CDK17, CDK9, CENPQ,
CENPU, CEP97, CIAO1, CLN8, COL4A1, COL4A2, COL6A1, COMMD10, COMMD8, COPS7A, COQ10B, COX6B1, COX7A2, COX7A2P2, COX7B, COX7C, CPT2, CRBN, CREBZF, CRYZ, CSNK1G2, CSNK2A2, CST3, CSTF2T, CUL3,
CYREN, DBR1, DCAF8, DDAH1, DDX60, DENR, DNAJC24, DNAJC7, DPM2, EBNA1BP2, EDEM2, EEF1E1, EGR1, EID1, EIF2B1, EIF2S1, EIF3G, EIF3J, EMC8, EMG1, ETS2, ETV5, FBL, FBXO28, FIG4,
FKBP14, FOXG1, FUZ, GABARAPL2, GATA2, GCHFR, GFUS, GLCE, GLOD4, GLRX3, GLRX5, GNG5, GNG5B, GOLT1B, GPAA1, GPS2, GSPT1, GTF3C1, GTPBP2, GYS1, H1-0, H2BC5, HDGFL3, HEXA, HIF1AN,
HIP1, HMG20A, HNRNPA0, HOMER3, HOXD11, HSD17B8, ICE1, ID4, IDH3A, IGBP1, IGBP1C, IPPK, JTB, KANSL2, KBTBD2, KCMF1, KDM7A, KHDRBS3, KLF3, KMT5A, LANCL1, LAP3, LCN2, LEPROT, LGR4,
LIMS1, LITAF, LPGAT1, LRFN3, LRPPRC, LRRC14, LRRC49, LSM5, M6PR, MAP3K8, MAPKAPK3, MED20, MED6, METAP2, METTL18, METTL3, MFAP1, MFSD1, MGST3, MICALL1, MINPP1, MKLN1, MMP14, MMP15, MNDA,
MOAP1, MON1B, MRPL12, MRPL13, MRPL28, MRPS31, MSL1, MTCL1, MTERF1, MTHFS, MTTP, MZT2A, MZT2B, NAA40, NCBP1, NDUFB3, NELFB, NELFE, NFATC2IP, NPAT, NUP107, NUP133, NUP62CL, NUTF2, NXT2,
OGFRL1, ONECUT2, ORC1, ORC2, OSGEPL1, OSTM1, OTUD3, OXLD1, PCM1, PCYT1A, PDAP1, PDIA4, PEX11A, PGAP3, PGAP6, PIK3C3, PIP4K2B, PLA2G12A, PLSCR1, POLI, POLQ, POLR1E, PPP1R11, PPP1R3C, PPP1R7,
PPWD1, PRDM4, PRICKLE4, PRKD1, PRPF31, PSMB7, PSMC1, PSMC2, PSMC6, PSMD7, PTBP3, PTDSS1, PTPRG, PUS3, PYHIN1, RABIF, RBM12B, RFK, RGS7, RHOT2, RIOK3, RMDN1, RMND1, RNF130, RPL10A,
RPS16, RPS20, RPS25, RRAS, RRP15, RSL24D1, RTF2, RUBCN, RUVBL2, RWDD2B, RXYLT1, SATB1, SCAMP1, SDF2, SEC24A, SETD5, SH3GL2, SHC2, SHQ1, SHROOM2, SLBP, SLC19A1, SLC20A1, SLC25A44, SLC25A46,
SLC26A2, SLC2A10, SLC35A5, SLC4A1AP, SMARCA5, SMCO4, SMG8, SMIM7, SMUG1, SMYD2, SNAPC5, SNRPE, SPIN1, SPTLC2, SRBD1, SSBP1, SSNA1, STAT6, STEAP1, STEAP1B, STIP1, STK38L, STMN3, STOML1, SUPT16H,
SUPT6H, TACC3, TAOK3, TDP2, TEFM, TFB1M, TIMM10B, TIMM8B, TLE1, TM9SF3, TMEM127, TMEM258, TMEM50A, TNFRSF1A, TNPO3, TOGARAM1, TOMM40, TOP2B, TOR3A, TPRKB, TRAPPC12, TRAPPC4, TRAPPC8, TRIB2, TRIM15,
TRIM21, TRIM8, TRMT11, TRMT13, TSPAN31, TSR2, TTF1, TTLL12, TUBB6, TUBGCP4, TUT7, TWF1, TYW2, UBA6, UBE4A, UCKL1, UFC1, URM1, USP8, VIM, WBP11, WDR5B, WDR77, XPNPEP1, YIPF2,
YRDC, ZFP36, ZKSCAN3, ZKSCAN4, ZNF268, ZNF35, ZNF410, ZNF484, ZNF710, ZNF787

Gene list: PMC3053261-1471-2164-12-128-S4.XLS-ELK1 Target genes-Additional File 4 ELK1 And HNF4α Binding Motifs In HNF4α-regulated Genes ELK1
Study: PMC3053261
